Organism: Homo sapiens
Source: DSigDB
Evidence: approved drug, ChEMBL activity

Targets (2):
- CYP2D6 (cytochrome P450 family 2 subfamily D member 6 (gene/pseudogene)): Potency 6309.6 nM; AC50 6309.57 nM
- TSHR (thyroid stimulating hormone receptor): Potency 31622.8 nM

Compound: Atomoxetine
